Set: negative regulation of cell cycle process (GO:0010948)
Species: Drosophila melanogaster
Database: FlyEnrichr library GO Biological Process 2018
Set type: genes annotated to a Gene Ontology biological process

Genes (9):
- ase (asense)
- esg (escargot)
- Mps1 (Monopolar spindle 1)
- Msh6 (Msh6)
- Rca1 (Regulator of cyclin A1)
- spidey (spidey)
- trbl (tribbles)
- wg (wingless)
- Z600 (Z600)
